Organism: Homo sapiens
Source: Harmonizome dataset GO Biological Process Annotations 2015
Set type: biological process

Genes (39):
- CDO1 (cysteine dioxygenase type 1)
- ATP7A (ATPase copper transporting alpha)
- GHRHR (growth hormone releasing hormone receptor)
- HIF1A (hypoxia inducible factor 1 subunit alpha)
- CAV1 (caveolin 1)
- EIF2AK3 (eukaryotic translation initiation factor 2 alpha kinase 3)
- CHUK (component of inhibitor of nuclear factor kappa B kinase complex)
- STAT5B (signal transducer and activator of transcription 5B)
- PRL (prolactin)
- NEURL1 (neuralized E3 ubiquitin protein ligase 1)
- MED1 (mediator complex subunit 1)
- APLN (apelin)
- DDR1 (discoidin domain receptor tyrosine kinase 1)
- SLC29A1 (solute carrier family 29 member 1 (Augustine blood group))
- ATP2B2 (ATPase plasma membrane Ca2+ transporting 2)
- OXTR (oxytocin receptor)
- STAT5A (signal transducer and activator of transcription 5A)
- ATP7B (ATPase copper transporting beta)
- APRT (adenine phosphoribosyltransferase)
- PPAT (phosphoribosyl pyrophosphate amidotransferase)
- UPRT (uracil phosphoribosyltransferase homolog)
- CSN3 (casein kappa)
- DHODH (dihydroorotate dehydrogenase (quinone))
- USF2 (upstream transcription factor 2, c-fos interacting)
- CREB1 (cAMP responsive element binding protein 1)
- CSN2 (casein beta)
- CAD (carbamoyl-phosphate synthetase 2, aspartate transcarbamylase, and dihydroorotase)
- VDR (vitamin D receptor)
- NCOA1 (nuclear receptor coactivator 1)
- XDH (xanthine dehydrogenase)
- CCND1 (cyclin D1)
- SLC6A3 (solute carrier family 6 member 3)
- HK2 (hexokinase 2)
- UMPS (uridine monophosphate synthetase)
- VEGFA (vascular endothelial growth factor A)
- FOXB1 (forkhead box B1)
- ERBB4 (erb-b2 receptor tyrosine kinase 4)
- PRLR (prolactin receptor)
- GPAT4 (glycerol-3-phosphate acyltransferase 4)

Gene set: lactation
The secretion of milk by the mammary gland. (Gene Ontology, GO_0007595)
Link: http://amigo.geneontology.org/amigo/term/GO:0007595
